Organism: Homo sapiens
Source: miEAA, NPInter mature

microRNAs (1):
- hsa-miR-106b-3p

microRNA set: STAG3L2
